putrescine metabolic process
Rattus norvegicus, Gene Ontology annotations

The chemical reactions and pathways involving putrescine, 1,4-diaminobutane; putrescine can be formed by decarboxylation of ornithine and is the metabolic precursor of spermidine and spermine.

Identifier: GO:0009445
Synonyms: putrescine metabolism
Parent terms: is a polyamine metabolic process
Child terms with annotated genes: putrescine biosynthetic process (5); putrescine catabolic process (1)
Aspect: biological process
Evidence codes: IBA biological aspect of ancestor; ISO sequence orthology; ISS sequence or structural similarity

Genes annotated directly (4):
- Svs1 (seminal vesicle secretory protein 1): involved in, IBA
- Doxl2 (diamine oxidase-like protein 2): involved in, IBA
- Aoc1 (amine oxidase, copper containing 1): involved in, ISS; IBA; ISO
- Doxl1 (diamine oxidase-like protein 1): involved in, IBA

Further genes annotated to more specific terms (5):
Azin1, Azin2, Ldc1, Odc1, Paox
